Organism: Dictyostelium discoideum
Source: Gene Ontology annotations
Aspect: biological process
Evidence codes: IEA electronic annotation

Genes annotated directly (2):
- gphn (hypothetical protein): involved in, IEA
- mocs2l (molybdenum cofactor synthesis protein 2 large subunit): involved in, IEA

Further genes annotated to more specific terms (4):
mocs3, mocos, mocs2s, mocs1

GO term: molybdopterin cofactor biosynthetic process
The chemical reactions and pathways resulting in the formation of the molybdopterin cofactor (Moco), essential for the catalytic activity of some enzymes, e.g. sulfite oxidase, xanthine dehydrogenase, and aldehyde oxidase. The cofactor consists of a mononuclear molybdenum (Mo-molybdopterin) or tungsten ion (W-molybdopterin) coordinated by one or two molybdopterin ligands.
Identifier: GO:0032324
Synonyms: molybdopterin cofactor anabolism; molybdopterin cofactor synthesis
Parent terms: is a molybdopterin cofactor metabolic process; is a organophosphate biosynthetic process
Child terms with annotated genes: Mo-molybdopterin cofactor biosynthetic process (6)
